Set: PMC9482621-41420 2022 1185 MOESM1 ESM.docx-0-OTX2 OTX2
Species: Homo sapiens
Database: Enrichr library Rummagene transcription factors
Study: PMC9482621
Set type: gene sets mined from supplementary tables of open-access papers
Resource: https://rummagene.com/

Genes (13):
PROM1, PRPF6, PITPNM3, PRPF31, PDE6B, PDE6A, PRCD, PRPF8, PDE6G, PRPH2, PDE6C, RB1, PRPF3
